# potassium ion transmembrane transport

Organism: Rattus norvegicus
Source: Gene Ontology annotations
Aspect: biological process
Evidence codes: IBA biological aspect of ancestor; IDA direct assay; IEA electronic annotation; IMP mutant phenotype; ISO sequence orthology; ISS sequence or structural similarity; NAS non-traceable author statement

A process in which a potassium ion is transported from one side of a membrane to the other.

Genes annotated directly (37):
- Kcnt1 (potassium sodium-activated channel subfamily T member 1): involved in, IDA PMID:14684870; IBA; IEA; ISO
- Kcnk1 (potassium two pore domain channel subfamily K member 1): involved in, IDA PMID:19571146; IEA; ISS; IBA; 1 more
- Kcna6 (potassium voltage-gated channel subfamily A member 6): involved in, IDA PMID:15618540; IBA; ISO
- Abcb8 (ATP binding cassette subfamily B member 8): involved in, ISS; IEA; ISO
- Kcna1 (potassium voltage-gated channel subfamily A member 1): involved in, IDA PMID:22206926; IMP PMID:2555158; IDA PMID:8038169; ISS; 2 more
- Kcnk2 (potassium two pore domain channel subfamily K member 2): involved in, IDA PMID:11319556; IDA PMID:19571146; IDA PMID:22910181; IEA; 1 more
- Kcnk4 (potassium two pore domain channel subfamily K member 4): involved in, IDA PMID:15677687; IEA; IBA; ISO
- Kcnq2 (potassium voltage-gated channel subfamily Q member 2): involved in, IDA PMID:11038262; IDA PMID:11230508; IBA; ISO
- Pkd2l1 (polycystin 2 like 1, transient receptor potential cation channel): involved in, IBA; IEA; ISO
- Kcnc2 (potassium voltage-gated channel subfamily C member 2): involved in, IDA PMID:10482766; IDA PMID:11281123; IDA PMID:7643197; IBA
- Hcn2 (hyperpolarization activated cyclic nucleotide gated potassium and sodium channel 2): involved in, IDA PMID:21796099; ISS; IBA; IEA; 1 more
- Kcnh2 (potassium voltage-gated channel subfamily H member 2): acts upstream of or within, ISO | involved in, IBA; ISO
- Hcn1 (hyperpolarization-activated cyclic nucleotide-gated potassium channel 1): involved in, ISS; IBA; IEA; ISO
- Slc12a5 (solute carrier family 12 member 5): involved in, IDA PMID:11551954; IBA
- Kcna2 (potassium voltage-gated channel subfamily A member 2): involved in, IMP PMID:2555158; IBA; IEA; ISO
- Kcnu1 (potassium calcium-activated channel subfamily U member 1): involved in, IDA PMID:32335912; IBA; IEA; ISO
- Kcnb2 (potassium voltage-gated channel subfamily B member 2): involved in, IDA PMID:20202934; IBA
- Slc12a6 (solute carrier family 12, member 6): involved in, IBA; IEA; ISO
- Kcna5 (potassium voltage-gated channel subfamily A member 5): involved in, IDA PMID:15618540; ISS; IBA; IEA; 1 more
- Kcnq3 (potassium voltage-gated channel subfamily Q member 3): acts upstream of or within, ISO | involved in, IDA PMID:9836639; IBA; ISO
- Slc9a9 (solute carrier family 9 member A9): involved in, ISS; IBA; IEA; ISO
- Alg10 (ALG10, alpha-1,2-glucosyltransferase): involved in, IDA PMID:9722534
- Kcnn4 (potassium calcium-activated channel subfamily N member 4): involved in, IDA PMID:10532960; IBA; ISO
- Kcne2 (potassium voltage-gated channel subfamily E regulatory subunit 2): acts upstream of or within, ISO | involved in, IDA PMID:10219239; ISO
- Kcna3 (potassium voltage-gated channel subfamily A member 3): involved in, IMP PMID:2555158; IBA
- Kcnb1 (potassium voltage-gated channel subfamily B member 1): involved in, IDA PMID:12954870; IDA PMID:19077057; IDA PMID:19219384; IDA PMID:19690160; 5 more
- Kcnd2 (potassium voltage-gated channel subfamily D member 2): involved in, IDA PMID:12451113; IDA PMID:12754210; IDA PMID:15452711; IDA PMID:15485870; 6 more
- Kcnh1 (potassium voltage-gated channel subfamily H member 1): involved in, IDA PMID:7925287; IDA PMID:9722534; ISS; IBA; 1 more
- Kcnj5 (potassium inwardly-rectifying channel, subfamily J, member 5): involved in, NAS PMID:19703462
- Kcnab1 (potassium voltage-gated channel subfamily A regulatory beta subunit 1): involved in, IDA PMID:18222921; IDA PMID:8183366; ISO
- Kcna4 (potassium voltage-gated channel subfamily A member 4): involved in, IMP PMID:2555158; IBA; ISO
- Abcc9 (ATP binding cassette subfamily C member 9): acts upstream of or within, ISO | involved in, IDA PMID:10347249; IBA; IEA; ISO
- Tmem38a (transmembrane protein 38a): acts upstream of or within, ISO | involved in, IEA; IBA
- P2ry12 (purinergic receptor P2Y12): involved in, IDA PMID:12080041
- Kcnj3 (potassium inwardly-rectifying channel, subfamily J, member 3): involved in, NAS PMID:19703462
- Kcnc1 (potassium voltage-gated channel subfamily C member 1): involved in, IDA PMID:12954870; IBA
- Tmem175 (transmembrane protein 175): involved in, ISS; IEA; ISO

Genes annotated directly: involved in, IEA; IBA (10):
- Kcnk10 (potassium two pore domain channel subfamily K member 10)
- Kcnk12 (potassium two pore domain channel subfamily K member 12)
- Kcnk13 (potassium two pore domain channel subfamily K member 13)
- Kcnk15 (potassium two pore domain channel subfamily K member 15)
- Kcnk16 (potassium two pore domain channel subfamily K member 16)
- Kcnk18 (potassium two pore domain channel subfamily K member 18)
- Kcnk3 (potassium two pore domain channel subfamily K member 3)
- Kcnk6 (potassium two pore domain channel subfamily K member 6)
- Kcnk7 (potassium two pore domain channel subfamily K member 7)
- Tmem38b (transmembrane protein 38B)

Genes annotated directly: involved in, IBA (36):
- Kcng3 (potassium voltage-gated channel modifier subfamily G member 3)
- Kcnh7 (potassium voltage-gated channel subfamily H member 7)
- Slc9a8 (solute carrier family 9 member A8)
- Slc9a3 (solute carrier family 9 member A3)
- Slc9a1 (solute carrier family 9 member A1)
- Kcnh5 (potassium voltage-gated channel subfamily H member 5)
- Slc12a8 (solute carrier family 12, member 8)
- Slc9a4 (solute carrier family 9 member A4)
- Kcna10 (potassium voltage-gated channel subfamily A member 10)
- Kcnh8 (potassium voltage-gated channel subfamily H member 8)
- Kcng1 (potassium voltage-gated channel modifier subfamily G member 1)
- Slc12a1 (solute carrier family 12 member 1)
- Slc12a3 (solute carrier family 12 member 3)
- Kcng2 (potassium voltage-gated channel modifier subfamily G member 2)
- Kcnt2 (potassium sodium-activated channel subfamily T member 2)
- Kcnv1 (potassium voltage-gated channel modifier subfamily V member 1)
- Kcna7 (potassium voltage-gated channel subfamily A member 7)
- Kcnh6 (potassium voltage-gated channel subfamily H member 6)
- Kcnd1 (potassium voltage-gated channel subfamily D member 1)
- Kcnh4 (potassium voltage-gated channel subfamily H member 4)
- Slc9a2 (solute carrier family 9 member A2)
- Kcnma1 (potassium calcium-activated channel subfamily M alpha 1)
- Slc12a2 (solute carrier family 12 member 2)
- Kcnh3 (potassium voltage-gated channel subfamily H member 3)
- Slc12a9 (solute carrier family 12, member 9)
- Slc9c1 (solute carrier family 9 member C1)
- Kcng4 (potassium voltage-gated channel modifier subfamily G member 4)
- Slc9a6 (solute carrier family 9 member A6)
- Kcnf1 (potassium voltage-gated channel modifier subfamily F member 1)
- Slc9c2 (solute carrier family 9, member C2 (putative))
- Kcns2 (potassium voltage-gated channel, modifier subfamily S, member 2)
- Kcns3 (potassium voltage-gated channel, modifier subfamily S, member 3)
- Kcnc4 (potassium voltage-gated channel subfamily C member 4)
- Kcnv2 (potassium voltage-gated channel modifier subfamily V member 2)
- Slc9a5 (solute carrier family 9 member A5)
- Kcns1 (potassium voltage-gated channel, modifier subfamily S, member 1)

Genes annotated directly: involved in, IEA; ISO (7):
- Atp1a2 (ATPase Na+/K+ transporting subunit alpha 2)
- Kcnj2 (potassium inwardly-rectifying channel, subfamily J, member 2)
- Lrrc26 (leucine rich repeat containing 26)
- Lrrc38 (leucine rich repeat containing 38)
- Lrrc52 (leucine rich repeat containing 52)
- Slc24a4 (solute carrier family 24 member 4)
- Wnk4 (WNK lysine deficient protein kinase 4)

Genes annotated directly: involved in, IEA (29):
Abcc8 Aqp1 Clns1a Cnga2 Fxyd4 Kcnab2 Kcnab3 Kcne3 Kcnip2 Kcnk5 Kcnk9 Kcnmb1 Kcnmb2 Kcnmb3 Kcnmb4 Kcnq4 Lrg1 Lrtm2 Mcoln1 Mcoln3 P2rx7 Slc17a6 Slc17a7 Slc24a5 Slc9a7
Slc9d1 Snap25 Tmem43 Trpm5

Genes annotated directly: acts upstream of or within, ISO (4):
- Kcnj16 (potassium inwardly-rectifying channel, subfamily J, member 16)
- Kcnj8 (potassium inwardly-rectifying channel, subfamily J, member 8)
- Kcnj10 (potassium inwardly-rectifying channel, subfamily J, member 10)
- Large1 (LARGE xylosyl- and glucuronyltransferase 1)

Genes annotated directly: involved in, ISS; ISO (4):
- Ccdc51 (coiled-coil domain containing 51)
- Hpn (hepsin)
- Nalcn (sodium leak channel, non-selective)
- Slc1a3 (solute carrier family 1 member 3)

Genes annotated directly: involved in, ISS; IBA; ISO (4):
- Slc12a4 (solute carrier family 12 member 4)
- Kcnc3 (potassium voltage-gated channel subfamily C member 3)
- Hcn4 (hyperpolarization activated cyclic nucleotide-gated potassium channel 4)
- Slc12a7 (solute carrier family 12 member 7)

Genes annotated directly: involved in, ISO (13):
Atp1a1 Atp1a4 Atp1b3 Atp4a Atp4b Kcnd3 Kcne1 Kcnj13 Kcnq1 Lrrc55 Slc24a1 Slc24a2 Slc24a3

Genes annotated directly: involved in, IBA; ISO (5):
Hcn3 Kcnn1 Kcnn2 Kcnn3 Kcnq5

Complexes and other annotated entities (1):
- I(KACh) inward rectifier potassium channel complex: involved in, NAS PMID:19703462

Further genes annotated to more specific terms (17):
- Atp12a (ATPase H+/K+ transporting non-gastric alpha2 subunit)
- Atp1a3 (ATPase Na+/K+ transporting subunit alpha 3)
- Atp1b1 (ATPase Na+/K+ transporting subunit beta 1)
- Atp1b2 (ATPase Na+/K+ transporting subunit beta 2)
- Fxyd2 (FXYD domain-containing ion transport regulator 2)
- Ghitm (growth hormone inducible transmembrane protein)
- Kcne4 (potassium voltage-gated channel subfamily E regulatory subunit 4)
- Kcne5 (potassium voltage-gated channel subfamily E regulatory subunit 5)
- Kcnj1 (potassium inwardly-rectifying channel, subfamily J, member 1)
- Kcnj11 (potassium inwardly-rectifying channel, subfamily J, member 11)
- Kcnj12 (potassium inwardly-rectifying channel, subfamily J, member 12)
- Kcnj14 (potassium inwardly-rectifying channel, subfamily J, member 14)
- Kcnj15 (potassium inwardly-rectifying channel, subfamily J, member 15)
- Kcnj4 (potassium inwardly-rectifying channel, subfamily J, member 4)
- Kcnj6 (potassium inwardly-rectifying channel, subfamily J, member 6)
- Kcnj9 (potassium inwardly-rectifying channel, subfamily J, member 9)
- Letm1 (leucine zipper and EF-hand containing transmembrane protein 1)

Identifier: GO:0071805
Synonyms: potassium ion membrane transport
Parent terms: is a potassium ion transport; is a monoatomic cation transmembrane transport
Child terms with annotated genes: potassium ion export across plasma membrane (14); mitochondrial potassium ion transmembrane transport (4); potassium ion import across plasma membrane (37)
